Irinotecan
Homo sapiens, Harmonizome dataset HMDB Metabolites of Enzymes

Link: http://www.hmdb.ca/metabolites/HMDB14900
Set type: metabolite
Association: protein-metabolite associations by manual literature curation
Measurement: association by literature curation

Genes (13):
ABCC1, ABCG2, CES1, CES2, CYP2B6, CYP3A4, CYP3A5, CYP3A7, SLC22A3, SLCO1B1, TOP1MT, UGT1A1, UGT1A9
